# Tangier Disease

Organism: Homo sapiens
Source: Harmonizome dataset DisGeNET Gene-Disease Associations
Set type: disease
Association: gene-disease associations curated from genetic association studies
Measurement: genetic association by data aggregation from genome-wide association and other genetic association studies

OMIM mapping confirmed by DO. [LS]. (Human Disease Ontology, DOID_1388)

Genes (28):
- HEATR6 (HEAT repeat containing 6)
- PLA2G10 (phospholipase A2 group X)
- APOE (apolipoprotein E)
- RAC1 (Rac family small GTPase 1)
- APOA4 (apolipoprotein A4)
- LDLR (low density lipoprotein receptor)
- PLA2G2A (phospholipase A2 group IIA)
- ABCD1 (ATP binding cassette subfamily D member 1)
- NPC2 (NPC intracellular cholesterol transporter 2)
- SERPINA1 (serpin family A member 1)
- ABCB5 (ATP binding cassette subfamily B member 5)
- ANGPTL3 (angiopoietin like 3)
- HSPG2 (heparan sulfate proteoglycan 2)
- NPC1 (NPC intracellular cholesterol transporter 1)
- ABCA4 (ATP binding cassette subfamily A member 4)
- CDC42 (cell division cycle 42)
- ABCG2 (ATP binding cassette subfamily G member 2 (JR blood group))
- APOB (apolipoprotein B)
- RAC2 (Rac family small GTPase 2)
- ABCG1 (ATP binding cassette subfamily G member 1)
- GPLD1 (glycosylphosphatidylinositol specific phospholipase D1)
- ABCA1 (ATP binding cassette subfamily A member 1)
- GPR162 (G protein-coupled receptor 162)
- GJA1 (gap junction protein alpha 1)
- LCAT (lecithin-cholesterol acyltransferase)
- APOA2 (apolipoprotein A2)
- APOA1 (apolipoprotein A1)
- TERT (telomerase reverse transcriptase)

Link: https://www.disgenet.org/browser/0/1/0/C0039292
